Adipocyte Progenitor Cells
Homo sapiens, Enrichr library PanglaoDB Augmented 2021

Set type: marker genes of a cell type
Resource: https://panglaodb.se/

Genes (115):
ADAMTS1, ADAMTS15, AMOTL2, ANTXR1, BOC, CALD1, CAV1, CCN5, CEBPA, CHST3, COL12A1, COL14A1, COL1A1, COL3A1, COL4A1, COL4A2, COL5A1, COL5A2, COL6A1, CPZ, CSPG4, CYP26B1, DAB2IP, DPT, EBF2,
EDNRA, EFEMP1, EGFLAM, EGFR, EHD2, EN1, ENAH, FBLN1, FBN1, FERMT2, FGF10, FKBP10, FKBP9, FNDC1, FOXC1, FSTL1, FZD4, GAS1, GATA3, GLI1, GLI2, GLI3, GNG12, GPX8, GSC,
HOXC10, HOXC4, HOXC5, HOXC6, HOXC8, HOXC9, HOXD3, HOXD4, HOXD8, HOXD9, IGFBP5, ISLR, KANK2, LAMB1, LAMB2, LAMC1, LMOD1, LOX, LRIG3, LUM, MMP2, MMP3, NOTCH3, NR2F2, NRG4,
PARVA, PCDH18, PCOLCE, PDGFRL, PLS3, PPARG, PPIC, PRRX1, PTPN21, RHBDF1, RND3, SCARA3, SCARA5, SERPINH1, SH3D19, SLIT2, SMO, SNAI2, SRPX, STAB1, SULT1E1, SVEP1, SYDE1, TBX18, TBX2,
TBX3, TCF7L1, TEAD1, TEAD2, TEAD3, TIMP3, TRABD2B, TWIST1, TWIST2, UACA, WT1, WWTR1, YAP1, ZNF503, ZNF521
